platelet dense granule organization
Rattus norvegicus, Gene Ontology annotations

A process that is carried out at the cellular level which results in the assembly, arrangement of constituent parts, or disassembly of a platelet dense granule. A platelet dense granule is an electron-dense granule occurring in blood platelets that stores and secretes adenosine nucleotides and serotonin. They contain a highly condensed core consisting of serotonin, histamine, calcium, magnesium, ATP, ADP, pyrophosphate and membrane lysosomal proteins.

Identifier: GO:0060155
Synonyms: platelet dense granule organisation
Parent terms: is a secretory granule organization
Aspect: biological process
Evidence codes: IBA biological aspect of ancestor; IEA electronic annotation; IMP mutant phenotype; ISO sequence orthology

Genes annotated directly (8):
- Rab38 (RAB38, member RAS oncogene family): involved in, IMP PMID:18983523
- Bloc1s6 (biogenesis of lysosomal organelles complex 1 subunit 6): involved in, IEA
- Slc35d3 (solute carrier family 35, member D3): involved in, IEA; ISO
- Unc13d (unc-13 homolog D): involved in, ISO
- Bloc1s3 (biogenesis of lysosomal organelles complex-1, subunit 3): acts upstream of or within, ISO
- Dtnbp1 (dystrobrevin binding protein 1): acts upstream of or within, ISO | involved in, IBA
- Ap3b1 (adaptor related protein complex 3 subunit beta 1): acts upstream of or within, ISO
- Abca1 (ATP binding cassette subfamily A member 1): involved in, IEA; ISO
